phospholipid transfer to membrane
Canis lupus familiaris, Gene Ontology annotations

The transfer of a phospholipid from its site of synthesis to the plasma membrane.

Identifier: GO:0006649
Parent terms: is a phospholipid transport; part of membrane organization
Aspect: biological process
Evidence codes: IEA electronic annotation

Genes annotated directly (3):
- OSBPL10 (oxysterol binding protein like 10): involved in, IEA
- OSBPL11 (oxysterol binding protein like 11): involved in, IEA
- OSBPL9 (oxysterol binding protein like 9): involved in, IEA
